Organism: Saccharomyces cerevisiae S288C
Source: Saccharomyces Genome Database phenotype annotations

Genes whose perturbation gives this phenotype (1):
- ISC1 (inositol phosphosphingolipid phospholipase): null, classical genetics, premature sister chromatid separation in the presence of nococazole in the null compared to wt at bo PMID:32205408

Phenotype: chromosome/plasmid maintenance: abnormal (nocodazole)
Parent terms: is a chromosome/plasmid maintenance: abnormal
